GO term: cadmium ion transmembrane transport
Species: Saccharomyces cerevisiae S288C
Database: Gene Ontology annotations
Description: A process in which a cadmium ion is transported from one side of a membrane to the other by means of some agent such as a transporter or pore.
Identifier: GO:0070574
Synonyms: cadmium ion membrane transport; transmembrane cadmium transport
Parent terms: is a cadmium ion transport; is a monoatomic cation transmembrane transport
Aspect: biological process
Evidence codes: IEA electronic annotation

Genes annotated directly: involved in, IEA (4):
BPT1, PCA1, YCF1, YOR1
